# CDKN1A (cyclin dependent kinase inhibitor 1A)

Organism: Homo sapiens
Source: TransmiR v3, literature

Regulated microRNAs, direction not stated (3):
- hsa-mir-182: PMID 24277930
- hsa-mir-183: PMID 24277930
- hsa-mir-96: feedback loop; PMID 24277930
